autosomal recessive congenital nystagmus
Homo sapiens, Rat Genome Database disease ontology annotations

A congenital nystagmus characterized by autosomal recessive inheritance.

Identifier: DOID:0111797
Synonyms: congenital motor nystagmus, autosomal recessive
Parent terms: is a autosomal recessive disease; is a congenital nystagmus
Child terms with annotated genes: autosomal recessive congenital nystagmus 8 (1)
Evidence codes: IAGP association of genotype and phenotype

Genes annotated directly (1):
- ROBO1 (roundabout guidance receptor 1): IAGP from ClinVar PMID:25741868
